Organism: Homo sapiens
Source: GenCC gene-disease validity submissions

Genes (1):
- EGFR (epidermal growth factor receptor): moderate (autosomal recessive, Ambry Genetics); moderate (autosomal recessive, Genomics England PanelApp); strong (autosomal recessive, Labcorp Genetics (formerly Invitae)) PMID:616069 PMID:7630400; limited (autosomal recessive, G2P) PMID:24691054; 1 more

Disease: inflammatory skin and bowel disease, neonatal, 2
Identifier: MONDO:0014481
